Organism: Dictyostelium discoideum
Source: Gene Ontology annotations
Aspect: biological process
Evidence codes: IMP mutant phenotype

Genes annotated directly (2):
- vinA (vinculin A): involved in, IMP (part of DDANAT:0000048) PMID:21393547
- aarA (hypothetical protein): involved in, IMP PMID:21393547

GO term: establishment or maintenance of bipolar cell polarity
Any cellular process that results in the specification, formation or maintenance of a bipolar intracellular organization or cell growth patterns.
Identifier: GO:0061245
Parent terms: is a establishment or maintenance of cell polarity
